reversed asynchrony early emb
Caenorhabditis elegans, WormBase phenotype annotations

P1 divides before AB.

Identifier: WBPhenotype:0001122
Parent terms: is a relative cell cycle timing defective early emb

Genes whose perturbation gives this phenotype (2):
- cyb-3 (G2/mitotic-specific cyclin-B3): (RNAi) WBPaper00005599
- T04A8.7 (1,4-alpha-glucan branching enzyme): (RNAi) WBPaper00005599
